Organism: Rattus norvegicus
Source: Rat Genome Database disease ontology annotations
Evidence codes: ISO sequence orthology

Genes annotated directly (1):
- Trpv4 (transient receptor potential cation channel, subfamily V, member 4): ISO from ClinVar PMID:10463355

Disease: Jequier Kozlowski Skeletal Dysplasia
Identifier: DOID:9000297
Synonyms: Cloverleaf skull and bone dysplasias; Facies unusual arthrogryposis advanced skeletal maturation; Round face, short small nose, advanced bone age, enlarged diaphysis; spondylometaphyseal dysplasia, Kozlowski type
Parent terms: is a arthrogryposis multiplex congenita; is a osteochondrodysplasia; is a Multiple Abnormalities; is a Craniofacial Abnormalities
